# sf3b1

Organism: Homo sapiens
Source: Harmonizome dataset GeneRIF Biological Term Annotations
Set type: biological term
Association: gene-biological term associations from literature-supported statements describing functions of genes
Measurement: association by literature curation

splicing factor 3b, subunit 1, 155kDa. This gene encodes subunit 1 of the splicing factor 3b protein complex. Splicing factor 3b, together with splicing factor 3a and a 12S RNA unit, forms the U2 small nuclear ribonucleoproteins complex (U2 snRNP). The splicing factor 3b/3a complex binds pre-mRNA upstream of the intron's branch site in a sequence independent manner and may anchor the U2 snRNP to the pre-mRNA. Splicing factor 3b is also a component of the minor U12-type spliceosome. The carboxy-terminal two-thirds of subunit 1 have 22 non-identical, tandem HEAT repeats that form rod-like, helical structures. Alternative splicing results in multiple transcript variants encoding different isoforms. [provided by RefSeq, Jul 2008] (NCBI Entrez Gene Database, 23451)

Genes (13):
- ABCB7 (ATP binding cassette subfamily B member 7)
- BIRC3 (baculoviral IAP repeat containing 3)
- DNMT3A (DNA methyltransferase 3 alpha)
- EIF1AX (eukaryotic translation initiation factor 1A X-linked)
- GNAQ (G protein subunit alpha q)
- HAMP (hepcidin antimicrobial peptide)
- JAK2 (Janus kinase 2)
- NOTCH1 (notch receptor 1)
- SF3B1 (splicing factor 3b subunit 1)
- SOX10 (SRY-box transcription factor 10)
- SRSF2 (serine and arginine rich splicing factor 2)
- TP53 (tumor protein p53)
- U2AF1 (U2 small nuclear RNA auxiliary factor 1)
